# PMC2971463__F3

Organism: Homo sapiens
Source: Harmonizome dataset PFOCR Pathway Figure Associations 2024
Set type: pathway
Association: protein-pathway associations extracted from figures in published literature
Measurement: association by literature curation

SLIT/ROBO pathway: a regulator of cell function with implications for the reproductive system (Pathway Figure Optical Character Recognition, )

Genes (7):
DCC, CTNNB1, GRB2, GSK3B, CXCR4, PI3, HGF

Study: PMC2971463
Link: https://pfocr.wikipathways.org/figures/PMC2971463__F3.html
